# electron transport chain pathway

Organism: Homo sapiens
Source: Rat Genome Database Pathway Ontology annotations
Evidence codes: EXP inferred from experiment; ISO sequence orthology; TAS traceable author statement

Those metabolic reactions whereby the electrons, derived from the oxidation of glucose and lipids or the degradation of amino acids, are passed to oxygen via a series of series of spatially separated complexes. The energy derived generates an electrochemical gradient that drives the synthesis of ATP. The coupling between the electron transport chain, also known as the respiratory chain, and the ATP biosynthetic pathway is known as oxidative phosphorylation. Under certain circumstances the two may be uncoupled.

Genes annotated directly (5):
- SDHB (succinate dehydrogenase complex iron sulfur subunit B): EXP from SMPDB; TAS PMID:16143825
- SDHC (succinate dehydrogenase complex subunit C): EXP from SMPDB; TAS PMID:16143825
- SDHD (succinate dehydrogenase complex subunit D): EXP from SMPDB; TAS PMID:16143825; ISO PMID:15572694
- UQCRH (ubiquinol-cytochrome c reductase hinge protein): ISO PMID:3036796
- SDHA (succinate dehydrogenase complex flavoprotein subunit A): EXP from SMPDB; TAS PMID:16143825

Genes annotated directly: EXP from SMPDB (17):
- ATP5F1A (ATP synthase F1 subunit alpha)
- ATP5F1B (ATP synthase F1 subunit beta)
- ATP5F1C (ATP synthase F1 subunit gamma)
- ATP5F1D (ATP synthase F1 subunit delta)
- ATP5F1E (ATP synthase F1 subunit epsilon)
- ATP5MC2 (ATP synthase membrane subunit c locus 2)
- ATP5PB (ATP synthase peripheral stalk-membrane subunit b)
- CYCS (cytochrome c, somatic)
- GAPDH (glyceraldehyde-3-phosphate dehydrogenase)
- GPD1 (glycerol-3-phosphate dehydrogenase 1)
- GPD2 (glycerol-3-phosphate dehydrogenase 2)
- MT-ATP6 (mitochondrially encoded ATP synthase 6)
- MT-CO1 (mitochondrially encoded cytochrome c oxidase I)
- NDUFA1 (NADH:ubiquinone oxidoreductase subunit A1)
- SLC25A4 (solute carrier family 25 member 4)
- SLC37A4 (solute carrier family 37 member 4)
- UQCRC1 (ubiquinol-cytochrome c reductase core protein 1)

Identifier: PW:0000034
Parent terms: part of oxidative phosphorylation pathway
